# PMC9528698-NIHMS1835045-supplement-Supp Table 44 23.xlsx-TTN control-Gene TTN

Organism: Homo sapiens
Source: Enrichr library Rummagene kinases
Set type: gene sets mined from supplementary tables of open-access papers
Resource: https://rummagene.com/

Genes (34):
- GRB10 (growth factor receptor bound protein 10)
- AHDC1 (AT-hook DNA binding motif containing 1)
- SLC1A3 (solute carrier family 1 member 3)
- FMN1 (formin 1)
- ABTB3 (ankyrin repeat and BTB domain containing 3)
- SRGAP1 (SLIT-ROBO Rho GTPase activating protein 1)
- CSGALNACT1 (chondroitin sulfate N-acetylgalactosaminyltransferase 1)
- ALDH1A1 (aldehyde dehydrogenase 1 family member A1)
- ST6GALNAC3 (ST6 N-acetylgalactosaminide alpha-2,6-sialyltransferase 3)
- WASHC2A (WASH complex subunit 2A)
- TBC1D16 (TBC1 domain family member 16)
- HCLS1 (hematopoietic cell-specific Lyn substrate 1)
- WASHC2C (WASH complex subunit 2C)
- GARNL3 (GTPase activating Rap/RanGAP domain like 3)
- INSR (insulin receptor)
- MS4A4A (membrane spanning 4-domains A4A)
- CRISPLD2 (cysteine rich secretory protein LCCL domain containing 2)
- CCND3 (cyclin D3)
- ZBTB16 (zinc finger and BTB domain containing 16)
- ANTXR1 (ANTXR cell adhesion molecule 1)
- CPM (carboxypeptidase M)
- IGSF21 (immunoglobin superfamily member 21)
- FKBP5 (FKBP prolyl isomerase 5)
- PTPRG (protein tyrosine phosphatase receptor type G)
- ACACB (acetyl-CoA carboxylase beta)
- TBXAS1 (thromboxane A synthase 1)
- TSHR (thyroid stimulating hormone receptor)
- RANBP17 (RAN binding protein 17)
- ELMO1 (engulfment and cell motility 1)
- MAN1A1 (mannosidase alpha class 1A member 1)
- CENPE (centromere protein E)
- NHSL1 (NHS like 1)
- PDK4 (pyruvate dehydrogenase kinase 4)
- MS4A4E (membrane spanning 4-domains A4E)

Study: PMC9528698
